FAR1 binding targets
Arabidopsis thaliana, Plant Cistrome DAP-seq (O'Malley et al. 2016)

Family: FAR1
GEO sample: GSM1925289
Assay: DAP-seq on PCR-amplified, unmethylated leaf genomic DNA
Peaks: 260
Target rule: peak summit from 1,000 bp upstream to 200 bp downstream of the gene start

Genes with a peak near their start (111):
ABCB26, ACR8, ARF10, ARL1, ARP, AT1G01490, AT1G03730, AT1G09730, AT1G09740, AT1G10652, AT1G11700, AT1G28280, AT1G28281, AT1G31790, AT1G45545, AT1G50660, AT1G53290, AT1G63220, AT1G66900, AT1G70600, AT1G71070, AT1G71865, AT1G73710, AT2G01010, AT2G01023,
AT2G04852, AT2G07687, AT2G08986, AT2G16586, AT2G25870, AT2G33509, AT2G33510, AT2G38680, AT3G03160, AT3G03456, AT3G06280, AT3G12320, AT3G14960, AT3G19540, AT3G21140, AT3G26130, AT3G41979, AT3G48980, AT3G49190, AT3G49210, AT3G51950, AT3G56020, AT3G57930, AT3G57940, AT3G61260,
AT3G61270, AT4G01290, AT4G03340, AT4G09630, AT4G09965, AT4G09970, AT4G17453, AT4G29370, AT4G35380, AT4G37895, AT5G03510, AT5G05370, AT5G10340, AT5G13310, AT5G15340, AT5G16410, AT5G16420, AT5G19480, AT5G38220, AT5G50900, AT5G53570, AT5G58720, AT5G65290, AT5G67488, ATTPPA,
AXS1, BCAT3, BT4, BUG22, BZIP49, CYCD3;3, CYP97A3, EDA12, EXPA9, FRO3, GLIP6, LAX1, LGT8, MYBC1, MYBR1, NADK2, NF-YB13, NPX1, OHP2, PAPS2, PAS2, PHR1, PLS, PRA1.B3, PUX4,
RTFL7, SEC15B, SFC, SHL1, SIB2, SWI1, TBL10, TGH, THO7, TIM, XLG3
